Transcription factor: ZNF165 (zinc finger protein 165)
Species: Homo sapiens
Database: ChEA3 tissue library, retina
Content: genes co-expressed with the factor in samples of this tissue

Co-expressed genes (300):
RP11-27I1.4 RP11-456P18.2 ZNF2 RP11-2H8.4 AC011406.2 AC008810.1 AL135745.1 RP11-801G16.2 PP2D1 RP11-384B12.3 DOC2GP RP11-467H10.1 RP11-453E17.3 AURKAP1 RP11-723O4.6 RP11-573M3.3 ABT1P1 ZBTB8OSP1 FAM217A OSTCP8 RP11-39E3.4 RP11-52I18.1 AKR7A2P1 PUS3 RP11-956A19.1
MRPS18AP1 AC083875.2 RP11-340I6.6 RP11-577H5.1 RP11-506H20.2 RP11-271C24.3 SPATA24 AC003989.3 RPL12P25 RP11-39E3.5 RP11-777F6.3 RP11-508N12.3 C1GALT1P1 C2orf15 ZNF239 RP11-21M7.2 CTB-20D2.1 ZNF485 RP4-814D15.1 HMGN1P12 RP11-430C7.2 RP11-484D2.3 RFESD DNAJC19P6 AC007790.4
RP11-345I18.4 RBM22P4 RP11-673D15.8 RP3-476K8.4 FAM186B WDR53 RP11-63K6.1 LRRC70 MAP6D1 AC006042.8 EAF2 RP11-224O19.4 CTC-422A18.2 AC003989.4 ZHX1-C8orf76 RPP38 RP11-337A23.5 RP11-474L11.5 DUTP1 TGIF2P1 RP11-476C8.2 RP11-18B3.2 UBE2FP3 SMARCE1P1 RPL23AP67
RPL35AP23 GPR52 AP004290.1 MARS2 FDXACB1 RP11-392O18.2 AC011290.5 CTD-2651C21.3 SHLD3 AC005042.2 FCF1P5 SPDYA ZKSCAN4 SETP10 RP11-293A21.2 PHB1P4 RP11-631M21.7 PRELID1P3 CYCSP29 GPR151 RP11-608O8.2 SUMO2P14 RP11-87O11.1 RP11-216N14.7 AC073415.2
ZNF696 RP11-449H3.2 POLR1H RP11-355O1.7 DUTP7 DDX18P5 RNF32 RP5-916O11.3 POU5F1P4 RP11-536L3.4 RP11-651K21.1 RPL39P26 ETF1P2 FASTKD3 AP004289.2 GS1-114I9.3 ZNF602P ZC3H11B RTN4IP1 FXNP2 SSXP10 EIF4A1P11 RP11-30L15.4 APOM MTCO3P15
ZFP69 PIGFP2 CHCHD4P5 AC073069.2 SEPTIN14P19 RP11-568G11.5 RP11-529H22.1 RP11-576C12.1 RP11-181D18.4 AC064850.4 SRP72P2 SPRTN LDHAL6FP OSBPL9P4 TYW1B TUBB4BP2 PFN1P8 TAS2R63P RP11-50D9.4 VDAC1P7 KRT18P63 RP4-800M22.4 RPL34P6 NDUFB9P1 RP11-160A9.3
CRYZP1 RP11-767L7.1 HMGB1P35 COQ10BP2 CH17-264B6.4 RP11-360D2.2 RP13-1056D16.2 TAS2R50 RP11-491H9.4 RP11-378J18.6 TAS2R12P BRD7P4 RP4-591B8.2 RP11-288H12.3 AC074338.4 RPS7P15 PARS2 EIF1P1 TAF9BP1 GPHRA RP4-728D4.3 DPRXP1 NSRP1P1 RP5-966M1.7 HSPA8P3
BTF3L4P2 AC007256.5 RP11-209D20.2 RP11-342F17.1 PRMT1P1 RPL12P31 RP11-1174L13.2 RP11-351O1.4 RP11-532F6.2 TAS2R46 KLF4P1 KRT8P29 OXCT2 RP11-478C6.2 DEUP1 RP11-380G5.3 RCC2P6 KRR1P1 AC010150.1 AC069282.6 CTD-2266L18.1 PPIHP1 RP4-595K12.1 RP11-71H17.1 PHKA1P1
RP11-568G11.4 CSNK2A3 RP11-477E3.2 TAS2R15P RAD17P2 ATP8A2P2 AC004980.7 RP11-384B12.2 RPL7P25 AC012358.4 H4C10P RP4-814D15.2 EEF1A1P32 SUMO4 NKX1-1 LIAS RP11-810D13.1 LRRFIP1P1 AC021876.4 FABP7P1 RP11-241I20.1 RP11-627K11.3 PNPT1P1 CTC-422A18.1 RP4-809F4.1
RP5-1142J19.2 RIMKLBP2 SDHAP3 RPS16P5 PRDX2P3 CTD-2248H3.1 RP11-422P24.9 TSEN15P2 EEF1B2P7 RP11-214J9.1 EDDM3CP PRORSD1P ANKRD61 RAB5CP1 TNPO1P1 RP1-179N16.3 LAP3P1 RP11-201O14.1 RP11-767N6.2 RP11-767L7.2 RP11-317B17.4 POGLUT2P1 RP11-113A11.3 RP11-5A11.2 INO80B
CCNL2P1 AL365181.1 RP11-677N16.1 RPS15AP6 RP11-460N11.2 RPL12P24 HNRNPRP1 RP11-820K3.4 MMP21 ZDHHC23 RP11-80H18.3 DUTP6 RAMACL FAM86C2P COX7CP1 PHF7 RP11-15K19.2 AC090945.1 TAS2R31 RP11-423F24.3 RP11-211A18.2 SMCO3 AC002429.4 RP11-214O14.1 RP11-490K7.4
MISFA PTP4A2P2 RP11-473O4.1 AC073052.1 NUFIP1 AC073410.1 TAS2R18P KNOP1P2 RP4-800M22.2 CBX5P1 CTD-2381F24.1 CRIPTOP5 RP11-15J10.1 METTL18 MPRIPP1 CTD-2339M3.1 RP11-819M15.1 RP1-39G22.4 C11orf65 ANGPTL3 ZNF652P1 AC080002.1 AP004289.1 AL162151.3 ELOCP19
